Organism: Rattus norvegicus
Source: Gene Ontology annotations
Aspect: biological process
Evidence codes: IBA biological aspect of ancestor; IEA electronic annotation; ISO sequence orthology; ISS sequence or structural similarity

Genes annotated directly (5):
- Hmg20a (high mobility group 20A): acts upstream of or within, ISO
- Fscb (fibrous sheath CABYR binding protein): involved in, IEA; ISS; IBA; ISO
- Gnl3l (G protein nucleolar 3 like): involved in, IEA; ISO
- Rela (RELA proto-oncogene, NF-kB subunit): involved in, ISO
- Hmg20b (high mobility group 20 B): acts upstream of or within, ISO

Genes annotated directly: involved in, ISS; ISO (4):
- Capn3 (calpain 3)
- Park7 (Parkinsonism associated deglycase)
- Pias3 (protein inhibitor of activated STAT, 3)
- Ctnnb1 (catenin beta 1)

GO term: negative regulation of protein sumoylation
Any process that stops, prevents, or reduces the frequency, rate or extent of the addition of SUMO groups to a protein.
Identifier: GO:0033234
Synonyms: negative regulation of sumoylation
Parent terms: is a regulation of protein sumoylation; is a negative regulation of protein modification by small protein conjugation or removal
Regulates: negatively regulates protein sumoylation
